# HP_ABNORMALITY_OF_MUSCLE_SIZE

Organism: Homo sapiens
Source: MSigDB 2026.2.Hs, Human Phenotype Ontology

Abnormality of muscle size. Abnormalities of the overall muscle bulk based on clinical observation. [https://orcid.org/0000-0001-9046-3540]

Members (264):
METTL27, TRIM63, AIP, CHRNA1, NKX2-5, RMRP, FOXE1, MSTN, THRA, TRA2B, FKBP6, ERLIN2, GUSB, IL6ST, GMPPB, TRMU, SIL1, PIK3CA, PPARG, MT-TE, LAMA2, TCAP, HSPB8, ARSB, ARHGAP19,
DMD, ALG8, CAVIN1, MAN2B1, RNF125, DVL1, CHRND, KCNN3, DNM2, HNRNPK, MYF6, KDM2B, SETBP1, POP1, ARID2, CACHD1, FOXG1, ABCC8, MPZ, POU1F1, GAA, EHMT1, LIMS2, STX1A, KCNH1,
DUOXA2, WNT5A, CLIP2, GNS, CPSF3, CLCN1, MEG3, SGCD, ZFX, SRY, REV3L, ATP2A1, ALG6, LARGE1, PLAAT3, RFC2, UHRF1, KCNA1, GPC4, B3GALNT2, SMARCA4, HRAS, IPO8, LIPE, POLR3A,
IDS, HEXB, PAX8, TGFBR1, MED13L, FEM1B, MYL2, LHX4, FLVCR2, EEFSEC, RNU2-2, KCNJ11, GNE, MBD5, FHL1, NCF1, INPP5E, ITPR1, UNC45B, KCNH5, SMAD4, JAG2, GNPTAB, FKTN, LMX1B,
MYH7, TTN, ALG3, IGF2, SALL4, CIDEC, DNAJC30, PQBP1, STT3A, DYSF, ROR2, ACTB, FDX2, SHOX, MAP3K7, MAN2C1, FUCA1, ARCN1, ATP2A2, MAP3K20, FAM20A, VAPB, VPS37D, MFN2, SCN4A,
B4GAT1, KCNQ1, DLK1, POMK, MTMR14, RXYLT1, PIEZO2, HS2ST1, AR, TSHR, SLC26A4, SMPD1, DAG1, PIK3C2A, ITGA7, HELLS, KCNMA1, PRPS1, TRAF3IP2, HMGCR, TSHB, DNMT3B, SGCB, POMT1, TRPV4,
PLXND1, SMARCB1, INSR, AFF4, GTF2I, PMP22, GRIA3, VPS33A, HESX1, CDKN1C, TPM2, UBE3A, BIN1, RNU4-2, LRRC7, LTBP4, ANO5, FLNA, GTF2IRD1, PLIN1, HACD1, EIF4H, SGCG, NEK9, CHUK,
ATP6V1B2, ZFP57, GLE1, RASA1, COL4A1, GTPBP2, GTPBP1, DHX16, SELENON, SLC25A1, IFT140, MYMX, LMNA, ALG9, TPM3, COLEC11, ARID1A, POMT2, POMGNT1, TG, PIGS, CNBP, CHRNG, ELN, RYR1,
NKX2-1, FKRP, ZBTB24, FBN2, SGCA, PLAGL1, CAPN3, FRG1, DPM3, PLEC, POPDC3, TBCK, PTEN, TBX3, TBL2, CUL4B, IYD, POGZ, IDUA, CDCA7, SAA1, AMPD2, POMGNT2, SNX14, PEX1,
HYMAI, CCDC47, PIGW, DUOX2, CRPPA, TBX5, PROP1, CAV3, SNIP1, SPG11, CIZ1, PSMB8, ZEB2, FIBP, KCNQ1OT1, TMEM270, MICU1, AGA, LIMK1, RTL1, LHX3, MYMK, PRKAG2, CHCHD10, GLB1,
GTF2IRD2, ACTA1, GPR101, HBB, SLC5A5, HSPG2, GPC3, SMN1, ATP6V0A2, BAZ1B, BUD23, TPO, ATRX, RBM8A

Exact source: HP:0030236
